Organism: Mus musculus
Source: TFLink, small- and large-scale evidence (part 4 of 4)

Targets, continued:
Btbd2 Rpl7 Tpp1 Alcam Ppm1g Gmeb1 Nlrp14 Bcas1 Lypd4 Tmem38b Arih2 Fhit Rps5 Cep89 Tmprss2 Uba1 Sec24d Larp7 Commd1b Capns1 Susd5 Acsm5 Galt B4galnt3 Gna15
Dhx32 Hsbp1 Snta1 Mlkl Iftap Spidr Mthfsd Xkr6 Trip4 Prdm1 Gask1b Tubgcp5 Mettl6 Rcor3 Tom1l1 Ppp1r18 Jak1 Ago1 Galnt4 BC034090 Mgme1 Zrsr2 E2f1 Cnep1r1 Fabp1
Ccdc78 LTO1 Mrpl44 Mknk2 Ehd2 Dnajc8 Zfp101 Hbegf Thnsl1 Mipol1 Ubac2 Smim20 Ercc1 Zfp729a Lfng Set Aldh1a1 Cdk5r2 Neu1 Bach2 Mcts2 Zfp442 Oxsm Micu1 Sirt7
Sipa1 Plaa Efcab9 Pgs1 Rttn Pam Hsd17b11 Gucy1a2 Gpr180 Gm14322 Lsm7 Sec14l4 Dppa4 Efcab7 Mrps11 Cdc42ep2 Angptl3 Optc Ocel1 Rhob Rbms3 Rps19bp1 Mkln1 Fbxo24 Zfp512b
Izumo1 Zbtb25 Prkce Eddm13 Trp53bp1 Gpatch2l Tbl1xr1 Btbd8 Arf2 H2ac23 Fsd1 Faim Ntrk2 Rab18 Kcnip3 Manea Arhgap18 Dusp18 Ywhab Crtap Hspa4 D16Ertd472e Tgs1 Adra1b Zfpm2
Ccdc107 Mmab Mitd1 Siva1 Nup210 Adcyap1r1 Rps9 Guf1 Cul4a Ccn2 Mmp23 Eaf1 Anxa4 Gm49486 Unc93b1 Cog1 Ntpcr Zfp553 Zfp385b Bbox1 Zfp709 Bik Armc7 Hps4 Rnf126
Ltbp2 Tax1bp1 Cxcl10 Mbl1 Map3k10 Tll1 Mkx Acox3 Scn3a Tmem59 Ccdc170 Rspo3 Pcdhgc3 Eml2 Ube2s Stn1 Ror2 Plaat5 Ankrd34a Fam199x Dhps Pccb Daam2 Kctd19 Cgrrf1
Fgg Vegfa Tsen2 Gnpnat1 Ncf2 Fgf15 Hikeshi Asf1b Aspdh Slc25a4 Zfp35 Sptan1 Ccdc40 Xpo4 Itpripl1 Gpnmb Zfp213 Znrd2 Raf1 Slc2a2 Zfp839 Tm7sf3 Brsk1 Timm21 Calcoco2
Prrc2a Ube2v1 Sema3a Begain Pik3ap1 Miga2 Apold1 Atxn2l Cript Wdr55 Fam169a Ralgds Suv39h1 Hsd17b7 Elf2 Dyrk1a Dpf2 Ubb Fbxl19 Wscd1 Samd12 Zfp597 Stard4 Mlf2 Foxn3
Mxra7 Plin3 Selenof Nedd8 Slc60a1 Gm6034 Nt5c2 Vps26b Nudt1 Ly6g6d Ifit2 Psmg4 Rcan3 Ppargc1a Prkar1b Lrp8 Sptbn4 Csnk1d Tmod2 Bod1 Inpp1 Lrp2 Ctss Kif13b Kcnk5
Hmbs Dbi Surf2 Map3k20 Eif4a1 Cbx2 Loxl1 Sdr9c7 Sh2b3 Pmm2 Rab28 Iqcg Mfhas1 Khdc4 Stc2 Cers4 Tmcc1 Ssh2 Mpc2 Slc22a7 Bcl2 Kcnj6 Slc12a6 Mtpap Rab3gap1
Llph Sike1 Nop2 Hsp90b1 Ssr4 Tmem258 Acsm3 Nol7 Mrps7 C1ql1 Dnajb6 Dck Dlst Actr1b Mapk11 Gpr4 Timm10 Atraid Akr1e1 Pcf11 Pcbp3 Sec61bl Hamp Tigar Gabrb3
Leng1 Ncoa1 Daam1 Dlx5 Ankib1 Mab21l3 Gfer Lhfpl6 Scn8a Slc4a1ap Sec11c Slfn2 Cby1 Ythdf2 Nln Gas1 Echdc2 Slc27a3 Ccdc136 Trim67 Ndufs7 Tmed8 Slc26a11 Chchd6 Micall1
Zfp593 Trak2 Prickle4 Zfp87 Fnbp4 Nsun4 Myef2 C3 Shroom3 Errfi1 Zc3h3 Trip10 Poldip3 Cacng5 Nek8 Plgrkt Cgref1 Orc5 L1td1 Tfdp2 Anapc15 Pomgnt2 Gabpb2 Rpl24 Mea1
Gpr156 Npm1 Cybc1 Tmem70 Kpna4 Ppp2r5a Ube2i Fv1 Gstm5 Ifi35 Stc1 Septin8 Piga Camsap2 Vav1 Scly Galnt1 Traip Atg101 Atp6v1c1 Shcbp1 Hsd11b1 Slc35a5 Oxld1 Gsdmd
Has2 Ugt2a3 Crem Pdzd4 Phospho1 Smc5 Il7 Pacrgl Prrc2c Snrpa1 Oxnad1 Eif2s3x Ankrd42 Zkscan5 Traf4 Clns1a Specc1l Ccny Fastkd3 Fam221a Stk36 Nktr Mdk Bcat2 Zfp981
Anks1 Ldlr Unc45a Ndufb7 Dbndd2 Necab3 Loxl3 Upf1 Slc16a2 Grem2 Crp Ephb6 Rps23rg1 Ccdc171 Gm14399 Pagr1b Robo3 Atrnl1 Ripply1 Sae1 Nup210l Extl2 Gm49948 Cfb Dag1
Ngf Marveld1 Flnb Whr1 Ctnnbl1 Lonp2 Ralb Prkx Mab21l1 Bub1 Pkp2 Twf2 Taf9 Tbx3 Fam135a Supt6 Mfsd11 Sirt3 Arhgef10 Tpgs1 Cdv3 9430097D07Rik Riok2 Riiad1 Tmem121
Cyp2t4 Rbck1 Tjp3 Pigp Sgce Jpt1 C1ql4 Top2b Dhodh Plac1 Fgf10 Zswim7 Arrdc2 Pdap1 Spcs3 Tab1 Myo18a Itpka Wdr83 Pigv Luc7l3 Gps2 Arhgap21 Sardh Rps12
Lancl3 Hmgn1 Cnot6 Rgs12 Cpped1 Il17rc Proca1 Diras2 Cdkl5 Aph1c Vps52 Otud7b Otc Syncrip Calml4 Cthrc1 Hnrnpf P4hb Atp5me Dph1 Zmat1 Mlec Tra2a Rpp30 Cdkl3
Ndufs1 Srrt Plxdc2 Slc2a8 Rbm12b1 Tmx1 Eif1ax Rbm25 Pik3r3 Npbwr1 Suclg2 Coq3 Bpnt2 Nkx6-2 Tlr12 Elovl7 Slc25a16 Fdxr Necab1 Adat3 Nup88 Scn3b Apmap Zfp692 Yap1
Adamts2 Wrap73 Golm2 Cep85l Crnkl1 Slc38a2 Psmf1 Dis3l2 Borcs7 Aadac Aggf1 Klhl13 Zfp287 Gopc Kirrel1 Mad2l2 Sbf2 Ntn3 Mcm10 Cyp2j5 Nr2f6 Trappc12 Sec22a Sap30bp Mpi
Usp15 Afap1l1 Bbs4 Ociad1 Lnx2 Plekha1 Snx11 Lhx9 Upp1 Map3k12 Polr2g P4htm Clcn5 Pde4d Stub1 Cep170 Ksr2 Bbs9 Rtn4rl2 Mcmdc2 Msh2 Iqgap1 Stac3 Tafa2 Stard3
Megf11 Sgsm1 Tpd52l2 Psmb3 Gm43552 Usp47 Cetn2 Zfp790 Brms1l Tfb1m Adam11 Atp2a2 Idi1 Tat Npepps Oas1a Fam13c Hemk1 Smad6 Acadl Zfp687 Hnrnpc Tmem123 Tll2 Hpgd
Tsr2 Swsap1 Rrp36 Gfra1 Rragc Lix1 Znhit2 Mtx1 Gm10643 Tspan33 Bcas2 Gtf3c1 Mpc1 Bdh1 Sema4g Dok5 Otud1 Syt1 Slc14a1 L3mbtl3 Galnt9 Cpt2 Dnmt1 Cebpd Tyw3
Mov10 Dcaf11 Scrn1 Arpc5 Bmp6 Setd7 Camk2n1 Cenpn Traf1 Sec24a Krtap2-22 Pfdn1 Cct4 Ppp1r16a Vmn1r4 Uox Capzb F2rl1 Elf1 Tmem161a Pigt Sfswap Slc25a39 Ints6 Traf3
Cyp2d10 Abhd15 Stam2 Ints11 Zfp40 Krt7 Birc6 Pip5k1a Vps51 Akap1 Nos3 Patz1 Spon2 Ppp6r3 Lbp Catip Dynll2 Map4k3 N4bp2 Arl6 Gemin6 Klf8 Cdc20b Cep68 Wnt2b
Slc31a1 Brd4 Ythdf1 Tmeff2 Bclaf3 Prkcz Me1 Rims3 Ess2 Gm26965 Pls3 Ndufaf1 Dmtf1 Mgarp Fus Rhoc Cyp1a2 Slc7a9 Exoc6b Abca5 Kctd15 Zfp251 Ptcd2 Aurkb Eya1
Akr1c12 Dhx30 Eps8l2 Zfp383 Tecpr2 Unc119 Cetn4 Pacrg Pltp Esco1 Aldh1l2 Fbxw4 Il34 Rps6kb1 Triobp Cavin1 Sys1 Hdac7 Tamm41 Ppp1r15a Ilrun Orc1 Pld2 Gm12258 H2bc9
Pdcl2 Snx12 Akap11 Apbb1 Mier3 Dctn4 Cacfd1 Mrpl38 Pom121 Map3k11 Eva1a Rhobtb2 Iglon5 Ak5 Epo Snrpd3 Ccnl2 Atp2c2 Zfp638 Ggct C8a Sfxn4 Map1a Pfdn4 Rprm
Slc25a36 Hivep1 Slc13a4 Stk40 Slc5a6 Dus2 Zbtb24 Dgka Pnma1 Dnah17 Tgfb1i1 Srp72 Gtf2h2 Lrriq1 Agk Clgn Bpifa6 Smg6 Gpd2 Copg2 Xpo5 Dbf4 Nefm Msantd3 Tmprss6
Fbp1 Xkr7 Eno2 Cxadr Scamp4 Kcnab2 Rnf43 Heatr5b Cuta Crnn Snn Col6a3 Slc25a47 Kcnn4 Cyp8b1 BC024978 Gulo Skap2 Asgr2 Ftsj3 Plekhg1 Dhx36 Peds1 2010315B03Rik Trim2
Kif7 Parvb Cactin Nfatc3 Sumo2 Lrrc75a Sult4a1 Usp37 Fbrsl1 Cavin3 Spata2 Dram1 Alg14 Eif3j1 Acads Fxyd5 Itga7 Rps6ka1 Hoxa9 Phldb3 Eif3k Gm29394 Zfp438 Cks1b Ctdspl
Cep76 Fkbp5 Nhlrc1 Rps24 Chchd3 Ppp2r1a Naprt Nif3l1 Zfp607b Sh3bp5 Cnot7 Carinh Serpine2 Dmd Efna2 Poln Gm42674 Ndufaf2 Zfp248 Ina Sun1 Abcb6 Nfkbiz Uqcr11 Hps6
Khdrbs3 Camta1 Mrpl2 H2ac12 Zfp395 Dnm1 Ercc4 Snrnp70 Dcps Cep41 Cenpl Ift22 Gm16253 Ugt1a6b Ccdc74a Rbm38 Pbx3 Sytl1 Itgb1bp1 Zfp518b Prr5l Btbd9 Cnksr2 Tnik Zfp106
Hnrnpm M1ap Rnf34 Pafah1b3 Fam174a Trub2 Rab29 Ivd Ppp1r36dn Dpp6 Cpeb2 Prkag1 Notch4 Ppp2ca Itprid2 Slirp Zfp456 Ndufb3 Nf1 Pla2g4a Ntmt1 Sec11a Utp11 Brap Entpd2
Eif4ebp2 Birc3 Ppm1f Larp1 Gprc5b Magoh Arhgap19 Pygl Gstp3 Uri1 Fgf7 5730507C01Rik Fra10ac1 Zmym5 Urm1 Btbd7 Gprin2 Patl1 Cep83 Cry1 Mettl27 Styxl2 Tiam1 Crip1 Ifi27l2a
Mak16 Bad Dcaf7 Msn D17H6S53E Aen Nit2 Zfp963 Akap8l Arap2 Ndufaf8 Rbm34 Snx14 Bcl7c Rps16 Gm20517 Mlf1 Sclt1 Tulp1 Lurap1l Pcdhga1 Drc8 Pde1b Mxra8 Git1
Mical2 Bahd1 Trp53inp1 Rnf182 Ncaph2 Ppp2r5c Cdk11b Cenpe Spaca9 Plagl2 Pola2 Cct8 Pole2 Usp39 Pip4p2 Serpina3m Slc2a1 Sphk1 Nfyb Clcf1 Gm20708 Xk Ttc21a Lrrc20 Zim1
Neil1 Gin1 Marchf5 Wwp2 Glmn Igf1 Tbck Aplf Akr1d1 Psmd6 Ptpru Prdx3 Cers1 Irgm1 Snrk Rnps1 Tceal9 Cnot4 Tmem154 Ap2a1 Pcdhga4 Ift56 Chsy1 Psmc5 Prss46
Dync2h1 Fam89b Grhl1 Bcat1 Cln6 Hsf2 Sh3rf2 Arl6ip4 Hook3 Tcp1 Calu Smim1 Ptpn22 Flt1 Mphosph9 Tnnt1 Zfp503 Mical3 Usp51 2700049A03Rik Tgfb2 Abhd2 Fga Nbas Smpd2
Bsg Med13l Dera Arg2 Cd2 F7 Skic8 Ncoa4 Ube2d2a Akap13 Rab3c Gorab Vdac3 Zfp358 Pex5 Glo1 Ube2f Nynrin Dcaf5 Slc37a3 Reep3 Tomm34 B4gat1 Rack1 Zfp740
Spats2 Pskh1 Cdc26 Hyou1 Nomo1 Nup50 Sdf2l1 Rnf168 Lysmd1 Casd1 Msx1 Gid4 Dhrs7 Mettl15 Yipf5 Tor1a Actl6a Ids Itpr1 Cyp2c23 Strn4 Zfp369 Tfcp2l1 Epg5 Chaf1a
Cdca7 Usf1 Zbtb8a Ankhd1 Zfp703 Klhl21 Sumf1 Nhlrc3 Rarres2 Cnn3 Txlnb Plpp3 Met Cfl2 Prkg2 Btg3 Nelfb Polr1d Grm8 Ndufv2 Spaca6 Ireb2 Dvl1 Btbd1 Plekhg4
Ube2n Skic3 Lhx2 Shld2 Pdcd6 Sox21 Atp5mc2 Hyal1 Zbed4 Gm27021 Cc2d2a Eif4g3 Orc4 Tmem183a Rbm28 Pitpnb Slc7a6os Pxt1 Tasp1 Spdya Ybx3 Mrpl27 2900026A02Rik Man2a1 H1f2
Papola Fah Rnf41 Il15ra Agfg1 Crtc2 Ctnnd1 Lcor Ctnnb1 Map3k5 Ttyh3 Pyroxd2 Gm14410 Eml6 Uspl1 Prss44 Kcnk10 Zfp239 Ndufb2 Snai1 Cenpv Syn2 Dync2li1 Sirt4 Nadk2
Grap Zbtb8b Mvb12a Skida1 Inka1 Wiz Zfp114 Ctsd Gpam Dtd2 Chchd2 6330409D20Rik Nol12 Zmynd11 Dctn5 Abr Adamts19 Myl12b Vps37c Twnk Slc22a4 Krt80 Hs3st3a1 Fzd9 Tmpo
Tbc1d24 Msantd2 U2af1 Secisbp2l Prkab2 Npas2 Nubp1 Ssrp1 Htr1b Thop1 Chrna9 Vwa1 Ulk4 Masp1 Sptbn1 Zfp58 Mtnd5 Cbs Bin1 Rprd1a Rab7 Tnc Trim21 Nacc2 Ubxn8
Prpf18 Trim17 Cfhr2 Atg16l1 Impdh2 Taf11 Idua Rap2c Chmp6 Fzd10 Wdr5 Ntn4 Zfp385a Boc Yy2 Lca5l Strip1 Rnf146 Klb Vps45 Nlgn2 Pcbp4 Magohb Lyrm1 Popdc3
Ankrd9 Tigd3 Rev3l Trpm7 Inpp5a Cfap70 Foxo6 Tbx18 Nkd1 Rragb Pak3 Galr3 Kcnn1 Bpgm Map1lc3b Uaca Cyth1 Ier3ip1 Emc2 Prokr1 Eno4 Cog5 Vcpip1 Ralgapa2 Lpgat1
Itpr2 Mapk1ip1l Retreg1 Tbc1d13 Ptk2b Gm21411 Sack1b Map1b Raph1 Col5a1 Usp28 Zfp263 H2bc12 Plcb1 Epn3 C730034F03Rik Gtf2h3 Dars2 Oit3 Dmrta2 Rras Arhgef5 Asxl1 Psma2 Zfp760
Morf4l2 Sepsecs Rnf26 Commd9 Myb Ark2c Patl2 Tspan5 Dctn1 D2hgdh Slc9a8 Ap3b2 Rab26 Lrpprc Kctd1 Col4a2 Greb1l Cnih3 Rpp14 Cd68 Rnf19a Sgk3 Ctnnbip1 Oser1 Puf60
Papolg Trap1a Coa7 Txndc9 Cchcr1 Lox Tars2 S1pr5 Snap23 Prxl2a 4931422A03Rik Jmjd1c Gtf2ird2 Plekha2 Gm21983 Vps54 Eng Slc12a8 Fam13b Clip3 Ucp2 Adck2 Tceal8 Ppib Ddx42
Gcnt2 Gm6871 Pcyox1l Syt11 Hnrnpa1 Sertm1 Npdc1 Ascl4 Chmp4b Plch1 Cbln1 H2bc18 Ttc12 Cep19 Spsb4 Sik1 Adsl 4930579F01Rik Gpank1 Eif2s2 Ypel5 Ccdc102a Lcmt1 Slc17a5 Zcchc14
Polr3f Slc25a19 Zfp513 Rufy2 Rarb Lamp1 Pfkp Lamc2 Ints9 Tlk1 Zfp157 Mpg Sec61a2 Rasgrp2 Dusp5 H2ac11 Atg4b Gprc5c Nin Gm21981 Dixdc1 Mcee Cfap53 Kif2c Acot1
2210016L21Rik Sass6 Ing4 Ca5a Anks6 Cldnd1 Tnfaip1 Gtf2e1 Pofut1 Parp14 Taok1 Sec23a Sar1b Zfp764l1 Dpys Pex11b Ddx52 Spmap2 Matn3 Tssk6 Gabarapl2 Mrps25 Amdhd2 Kifbp Slc18a1
Pkd1 Lmln Plxnc1 Arhgap23 Vps50 Ahcy Zfp189 Fhdc1 Barhl1 Rnf128 Adamts17 Tuba3a Lipg Clcn2 Jmjd6 C2cd4b Nr4a1 Wdr3 Phospho2 Cth Nrtn Sstr2 Snrpg Golph3 Serpinb6c
Ift27 Slc22a21 Gmppa Nol8 Msi1 Etnk1 Iscu B930094E09Rik Esr2 Ssb Cyp2r1 Sec61g Dtnbp1 Ado Nsa2 Gskip Phyh Tmem185a Zfp758 Dnaaf10 Klhl11 Tmem144 Htatsf1 Slc52a2 Tent4a
Mettl1 Tspan15 Kcnn3 Cobll1 Coq8a Foxn2 Tprkb Klhl7 Gprasp3 Flot2 Eci2 Ccs Tafa3 Ociad2 Gm44503 Fadd Arfgef3 Syngr1 Epm2aip1 Sema3e Mxd1 Mfsd1 Vta1 Depdc1a Pls1
Mylk Inip Synpo Fam220a Nod1 Ptms Mgll Fgfr1op2 Tsku Ldaf1 Elavl2 Esrrb Cacnb1 Fam98b Zfx Ppme1 B4galt4 Gcnt1 Nt5m Yif1b Fam20b Capn2 Brd8 Carmil1 Med14
Pramel13 Ptges Cox6b2 Snip1 Pon3 Mfsd8 Rasd1 Pbld2 Cpeb3 Arhgap4 Zfp292 Stard6 Impact Plekha6 Garem2 Dusp11 Aurkaip1 Dll3 Impa1 Chst9 Atg4a Taf13 Mrps10 Ncbp1 Mal2
Lyrm2 Cfap69 Mtch1 Klhl23 Gfra4 Slc6a16 H1f4 Ckap2 Slc44a1 Ndufab1 Odad4 Igf2bp2 Endov Tmem150a Anapc11 F8 Ufsp2 Rbm17 Polr3d Atp5pd Cacna2d2 Spats2l Rnf111 Lsp1 Unk
Dclk1 Polb Pih1d1 Alg3 Radil Pstpip2 Pmpca Adarb1 Ism1 Hdx Ap2s1 Mtor Fgfr3 Mpst Rrp1b Slc30a7 Herc2 Pbk Smpd4 Fam98c Mtarc2 Dnajc24 Kng2 Ric8b Gipc2
Irf2 Zfp68 Rabl6 Ppp5c Tank Sfi1 Wdr24 Mfap1b Arpc1a Foxa1 Igfbp2 Ergic2 Hltf Ndufs5 Wdfy3 Ap1g2 Dele1 Supt4a Emilin1 Arxes1 Ttll4 Bcl7b Rad21 Smn1 Mri1
Flrt2 Thap4 Rogdi Rfwd3 Leo1 Blnk Rsf1 Urad Akna Herpud1 Osbp2 Epn2 Ubac1 Ncapd2 Pagr1a Phf11 C1ra Cyp2j9 Nr3c2 Col9a3 Vps72 Calb1 Wdr18 Top3b Plcl2
Dnali1 Lrrc73 Cutc Hcn1 Cyhr1 Efr3b Akap7 Pcdh1 Slc33a2 Zcchc18 Ganab Dcun1d5 Gdap2 Hagh Gm5113 Megf9 Mov10l1 Ddx54 Phykpl Sec24b Bcor Wapl Tiparp Engase Leap2
Me2 Rundc3a Grik5 Wdpcp Utp14b Arpc5l Rbm3 Zfp788 1810010H24Rik Birc5 Dclre1c H2az1 Pcgf6 Wdr17 Rabgap1 Eif4e1b Rab3gap2 Zfp128 Srek1ip1 Rer1 Igf1r Creg1 Slc35f1 Ampd2 Kcnh1
Atxn1 Rb1cc1 Selenop Tmed7 Rcan1 Tnip2 Ppm1l Ubxn2b Relch Myo6 Mrps18a Ankzf1 Fam98a Tcf24 Tut7 Med6 Selenoh Alkbh8 Wdr6 Ttc34 Dync1li1 Gins4 Sacs Rpa1 Ptprm
Bltp1 Zfp689 Vav2 Paics Hipk4 Zfp956 B9d2 Mast2 Fhip2b Sapcd2 Kif26a Zfp583 Ctdp1 Rbks Inafm2 Ldlrad3 Parp11 Iars1 Cacng2 Bmal1 Pdzk1 Fez2 Zfp182 Fkbpl Ifitm3
Ston1 Doc2b Ocrl Capn6 Khk Kcnj4 Tyrobp Snapc3 Scmh1 Ran Tars1 Ppp1r21 Mydgf Nacc1 Srrm4 Gm28051 Rpp25l Rnf113a2 Cds2 Zfp9 Ca14 Mlph Serping1 Sfrp4 Crlf1
Serpina3k Vma12 Clip4 Slc2a6 Tspyl5 Tgm2 Lpp Tpr Senp5 Hapln4 Brwd3 Gata4 Wipf2 Atg10 Chmp2b Aspg Rwdd2b Ces1c Dnmt3a Arid5b Plod1 Coil Ell2 Fancb Rcn2
Cdnf Ccdc88c B4galt3 Atp5po Ptma Bean1 Znrf2 Zfp696 Thoc6 Aldh1a7 Il17rb Lrig3 Tmem208 Ccsap Dusp10 Meioc Rgma Rpl10 Lpar3 Thap1 Cenpt Bag6 Pou4f3 Exoc7 Tacc3
Ktn1 Riok3 H3c2 Zfp667 Rpl7a Hdac4 Arl1 Dll4 G430095P16Rik Ctif Ptprd Rnf121 Dennd3 Gde1 Ccdc43 Npepl1 Mtap Rax Ccdc97 Tial1 Tex30 Gm42957 Klf5 Hadh Rxrg
Spcs1 Lpcat3 Naglu Gal3st3 Csk Grcc10 Rnd2 Anks4b Vcp Tmprss12 Cbarp Cacnb4 Soat2 Hoxd8 Ccnjl Echdc1 Gngt2 Marchf9 Cit Lyrm7 Mmp14 Chmp2a Greb1 Tent5c Lrrc8a
Rgcc Fkbp9 Qng1 Sds Gprc5a Ap3m2 Plekha7 Pbx2 Ccdc71l Fam3a Det1 Zfp574 Ajuba Ifit1bl2 Kctd7 Aasdhppt Pitrm1 Runx2 Glis2 Rest Rpl27 3110001I22Rik Rnf149 Gpbp1 Armcx1
Mrps16 Ppp1r11 Paxx Gm42878 Map3k9 Angpt1 Pabir1 Rnasel Atp5mc3 Nek7 Stac Gli1 Zfp865 Dicer1 Fst Pgbd5 Icmt Kirrel3 Zfp950 Gm3336 Hyal2 Chac1 Efhd1 Gper1 Atp5f1e
Pim2 Bag1 Hoga1 Fam124a Emc3 Ubr2 Sgo2b Ccdc77 Tiprl Mob3c Phkg1 Rgs16 Sec61b Cpsf4l Gm9978 Lrrc45 Irf9 Rnls Uqcrb Pcnx1 Stra6 Hpcal1 App Cnnm1 Xab2
Il27ra Madd Zik1 Kif3a Ap4b1 Rpl23a Hoxa1 Pmpcb Prima1 Tsnax Kdm6a Ubap2 Braf Dok4 Ptn Spg11 Rnf19b Kdelr1 Pxmp2 Dhx57 H2-T23 Lig1 Vps28 Lamtor3 Actr8
Hpx Arl15 Cpox Zfp629 Acsl1 Ell Sorl1 Cct6b E130116L18Rik Cuedc2 Kctd3 Rec114 Kdm5c Eif6 Vldlr Tarbp2 Lrrc9 Apela Sac3d1 Ccdc62 Fam78a Elk1 Cldn6 Arhgap11a Cxcl14
Aprt Gtpbp1 Aff1 Kiss1 Hmgcr Pnma8b N4bp1 Carm1 Ndrg1 Ube2m Rasa2 Abcg2 Emd B3glct Cep78 Syngr2 Rnaset2a Cyren Dnai7 Arl3 Plekhd1 Ruvbl1 Ss18 Cacng7 Gpc6
Isoc2b Rnf115 Fzr1 Ccng2 Bnip3l Albfm1 Usp49 Uchl1 Phkg2 Tmem106b Zfp984 Tmem167 Eef1akmt2 Polr3c Myo10 Klhdc8a Olfml3 Myl6b Proc Pes1 Fzd8 Bhlha15 Rgs14 Aifm2 Letmd1
Gm20431 Aspn Dusp6 Tubb4b Palb2 Noc4l Fabp3 Tpi1 Neil3 Ninl Scn1b Adcy1 Atp8a2 Retreg2 Sec61a1 Slc20a1 Srxn1 Tsg101 Abhd17c Safb2 Crebrf Pkm Rffl Cd74 Rmnd5a
Mkrn3 Pik3cb Sfxn1 C1rl Klhl2 Usp43 Etf1 Hsd17b8 Ift43 Jag1 Fbxl16 Dnai1 Pi4k2a Commd8 Fbxo8 Echs1 Rala Smim13 Igsf9b Arid1a Rpf1 Nrn1l Ago3 Flna Fdxacb1
Cat Hoxd1 Tlr4 Gpx1 Nsd1 Fam110b Phpt1 Gspt2 Spty2d1 Spag7 Napg Micos10 Actr5 Ebf3 Kiaa1522 Hist1h2ap Samd5 Hspa1l Cdin1 Dph5 Adam23 Igf2bp3 Abl2 Ube2q1 Tcta
Amy1 Enoph1 Med12l Trim8 Snhg16 Ifnar2 Gpi1 Dok1 Bicd2 Mfap3 Cdk16 Hmgn5 Zfat Focad Gtf2a1 Tsc2 Vipas39 Slc7a1 Cnksr3 Pla2g12a Sik3 Chmp3 Pag1 Ttll10 Zdbf2
Lrba Spsb1 Dhrs1 Pih1d2 Dnajc5 Gimap9 Map4k2 Dnmt3l Ikzf2 Aldoc Kctd6 Dbt Dvl2 Bbs12 Socs6 Sh3bgrl2 Tomm6 Acox1 Pno1 Ccr5 Itm2a Rimkla Paqr4 Nopchap1 Ttc19
Rab11b Hectd1 Shroom1 Mical1 Rrm2b Usp14 Dmrt3 Izumo2 Snai3 Mif Pop1 Ak1 Naa50 Ndufa5 Ppp1r8 Col4a1 Tomm40 Thrsp Dpp7 Josd1 Gpr155 Pan3 Mamdc2 Nkiras2 Tmem163
Abhd17b Atp10d Trmt61a Camk2a Nptx1 Samtor Gnat1 Polr3h Mau2 Map3k4 Pum3 Fgf4 Hnrnpd Fars2 Egln3 Rpn1 Uckl1 Kcnq3 Nelfcd Als2 Ptpn18 B3galnt2 M6pr Ccin Ncaph
Coa8 Agbl5 Slc27a2 H2ac13 Disp1 Capn10 Rbms1 Jak2 Bcap29 Plvap Tmed2 Slc6a9 Tmem245 Iyd Pde4b Tnpo2 Nat8f2 Lyn Nbeal2 Nherf1 Pgrmc2 Arf5 Snca Use1 Arl16
Fam241b Kif5c Akt3 Strn3 Ctsz Ndufa2 Ahi1 Snrnp27 Svep1 Ints4 Slc30a9 C9 Col26a1 Nr1i2 Tafa5 Itga8 Xntrpc Nhsl1 Gla Spata7 Ctxn1 Eri1 Prodh Rad17 Arf1
Exosc8 Neurog1 H2ac4 Lrrfip1 Mcur1 Slc16a13 Trib2 Tusc2 Smndc1 Jup Armc6 Derl2 Nup214 Sf3b1 Zfp105 Zscan2 Smarcc1 Cenps Atp6v1g2 Lhfpl2 Fzd7 Rbmxl1 Tdrkh Gss Nub1
Ptdss1 Sir2l1 Tmem106a Map3k6 Heatr1 Actn1 R3hdm2 Mterf4 Dnal1 Tmem9 Map3k21 Exoc3l Fbxw7 Ticrr Fam187b Gm20403 Rflna Phactr2 Sesn3 Dmrt2 Wdr81 Hdac6 Scaf1 Gls Macrod1
Fgfr1 Sh3gl2 Ier5l Nmnat2 Nup153 Trp53rka Slc25a26 Vasp Cpne5 Ascc1 Ankrd27 Uqcc4 Nfic Kif20a Rcl1 Rpl35a Grk4 Ogfod3 Spata17 Tesk2 Ipo11 Cdipt Adnp2 Brcc3 Ccdc162
Slc16a11 Zfp1004 Ddx60 Phldb1 Arid1b Rtl8c Gpr173 Med28 Dpyd Hapln3 Elovl1 Trabd Dock8 Shld1 Rapgef6 Nim1k Mid2 Ndfip1 Tmem256 Slc2a4 Creld1 Atox1 Sra1 Ccdc61 Il1rap
Ighmbp2 Afap1l2 Mettl3 S100a4 Drc11 Cd38 Ndufb5 Rbm18 Mtus1 Snap91 St7 Kifc1 Lrrc74b Gnai2 Nol11 Sdk1 Ncapg2 Coro2a Tollip Dna2 Crym Egln1 Cpsf6 Plek2 Socs3
Tjp1 Trim71 Fbxl2 Tspan4 Phldb2 Lin9 Prickle3 Rpl35 Uqcc6 Tmem102 Dab1 Usp24 Gstp2 Zfp879 Clp1 Lrrc10b D1Pas1 Cptp Klkb1 Ltbr Rbmx2 Rpl7l1 Nme1 Bag5 Ifitm2
Fam167b Tex264 Wdr48 Cep350 Syne1 Zfp511 Rsad1 Rps6 Zfp36l2 Limd2 Dhrs13 Icosl Rccd1 Tmem38a Zfp277 Limd1 Colec12 Hdgfl2 Mgat1 Rab30 Cfap97 Sart1 Pggt1b Ccdc59 Tnfsfm13
Cpne8 Tnfaip3 Zng1 Gramd1a St3gal5 Rsu1 Dlgap5 Pold1 Ubr7 Slc66a2 Faah Ubl3 Ptrh1 Cyp4b1 Bcl6b Hoxc13 Peg12 Fhl2 H2ac15 Hpd Bag3 Inf2 Kbtbd2 Lmo4 Wwox
Ncdn Tnfaip2 Vps37b Clta Tmem151a Rhbdl3 Aunip Rnf217 Fnip1 Slc43a3 Cramp1 Rnf38 Get4 Cdc5l Rnf2 Ttc9 Glis3 Emg1 Smurf1 Mettl21a Nans Znfx1 Dis3 Tulp2 Srrm2
Mmachc Ankef1 Rabif Tk1 H1f10 Mbp Bzw1 Zswim4 Fzd3 Rcc1l Vars2 Ttpal Chuk Zfp652 Arrdc1 Pcsk2 Camk1d Pdgfrb Sntg2 Tgfb1 Rad51d Snx15 Wdr12 Nisch Rufy1
Usp22 Rps15a Nelfe Sema3b Wdr83os Zfp326 Spint2 Bend3 Trim14 Serpinf1 Ubxn1 Alkbh2 Pfkfb3 Dnaaf1 H2-Q10 Pacs1 Tob1 Tmem33 C1qtnf12 Pitpnm2 Rhot1 Pdcd4 Cacna2d3 4933430I17Rik Carmil3
Gpx8 Apex1 Ssna1 Med1 Kansl1l Mei1 Tmem240 Mre11a Alg6 Zfp286 Ncald Mllt10 Gatad2a Kdm4d Krtcap2 Krtcap3 Nxn Rab31 Amdhd1 Gtf2b Cenatac Casp2 Themis2 Hdgfl3 Nrn1
Pex13 Samm50 Klhdc1 Ghr Ecsit Ttc39c Eml1 Ppil6 Sh3gl1 Naa16 Pou2af3 Bscl2 Gle1 Ppp3r1 Rfc4 Aars1 Lsm14a Eif3g Cggbp1 Tbpl1 Mbnl3 Arglu1 Tlnrd1 Mug1 Pinx1
Rgs17 Cope Ncam2 Chchd10 Rock1 Rpl10a Insig2 Slc25a20 H2-T24 Tec Dmpk F10 Serinc1 Atl2 Efnb2 Pbx1 Agxt Timcc Slc35f5 Iqck Ccdc90b Exo5 Dcaf1 Rab40b Pik3r2
Chst12 Mto1 Atp5f1a Pkn3 Tjp2 Rab13 Pear1 Ndufb10 Wnt5b Zfp457 Bloc1s1 Cyp2d26 Tmed1 Zfp655 Mycbp Mertk Fblim1 Pabpc1l St8sia2 Sbno1 C1d Exosc2 Fkbp1a Stx16 Prtg
Ngdn Capza1 Tpm4 Slc38a12 Htr2a Rsbn1 Ccdc191 Zfp874b Mthfsl Fgf21 Gpx2 Adam19 Aak1 Grk3 Afm Mest Gapvd1 Ifi207 Tmem223 Ulk2 Rnf224 Ttc32 Hsd17b12 Garin1a Tdg
Ppp1r37 Ccn1 Cox4i1 L3mbtl2 Spata1 Blm Xiap Fbxl7 Chm Emc7 Tfg Atp1b3 Prune2 Tmem43 Golga5 Fam111a Ppp2r1b Thada Fgl1 Kdm4c Rrbp1 Wdfy2 Prss8 Gtf2e2 Zfp444
Dus1l Ccdc141 Selenbp2 Sos2 Rgs22 Fdft1 Abcc4 Eif2b4 Kctd11 Nrxn3 Cycs Trim25 Mrpl51 Ramacl Adgrb2 Arhgef1 Prim2 Ormdl3 Zfp397 Fancc Cdh24 Diaph2 Svbp Fkbp7 A130057D12Rik
Zfand2b Polr1a Stk33 Miga1 P3h1 Map2k6 Zfp809 Zfp787 Snx8 Cpb2 Hmgb3 Cdc42 Cdk8 Cpm Zmat4 Zcchc2 Polm Mr1 Dnajc25 Wipf3 Shc4 Chid1 Cnot8 Fbxw10 Kif1b
Ablim2 Smg8 Cnn2 Stk26 Usp45 Ankrd39 Ago2 Itfg2 Trim56 Aup1 Pgls Trim39 Pycr1 Ube2q2 Sestd1 Phtf1 Scai Pdlim1 Lsm8 Olfm2 Cgas Plcxd2 Rpl9 Snhg11 Socs1
Lmf1 Fam171b Spag5 Mrps17 Sp4 Vegfb Zfp618 Slc22a17 Gpc4 Rnf214 Sco1 Hlx Cep72 Cdkn1c Tfap4 Panx2 Stim1 Pld1 Ccdc184 Pmis2 Gnl2 Smyd3 Sdha Per1 B4galt2
Incenp Gdf11 Gng8 Alkbh6 Mst1r Trim23 Cops7b Slc23a2 Chst15 Aftph Xkr5 2200002D01Rik Cox20 Cplx1 Map2 Cct2 Acot8 Sox1 Ncan Agpat5 Dcph1 Col8a2 Gm20390 Cops6 Gaa
Ifit3b Borcs8 Wdr54 Pidd1 Lnpep Atad2 Sertad2 Slc12a9 Phf2 Hrh3 Vps18 Ugt2b35 Fcer1g Wnt5a Vps35l Cmklr2 Gne Rbpms Rnf216 H1f3 Lmo7 Rdx Myo3a Srsf11 Hand2
Trf Tmc8 Rflnb Ten1 Myh9 Armcx3 Clasrp Msl2 Vps37d Denr Neurl3 Eif3i Eif1ad Shoc2 Slc61a1 Tmem161b Efcab14 Tspan2 Fam131b Nicn1 Cox6c Gata2 Slc44a2 Pglyrp2 Ralgapb
Mt-Cyb Prim1 1110004F10Rik Plxna3 Apobec3 Cfap57 Dnaja4 Slc39a3 Harbi1 Map4 Gm5134 Hcn2 Stil Fndc10 Mxd3 Ppip5k2 Pum2 Lzts2 Rhof Src Nek9 Rnd1 Vrk3 Vash2 Gins3
Syn1 Eral1 Mon1a Styk1 Ercc3 Zbtb40 Cdadc1 Slc67a1 Esyt1 Glp1r Aip Psmc3 Ints10 Ubash3a Tbc1d2b Paqr5 Mat1a Bag4 Dnajc10 Nr1d1 Dglucy Ube2e1 Fgf14 Prr15 Lyst
Unc5c Arpin Intu Lamb2 Poc1b Nlrp4f Zgpat Gpsm1 Ddx39b Fam227a Zfp46 Klhl32 Tmem185b Helq Vkorc1l1 Utp25 Spout1 Tead3 Sdccag8 Zfand5 Rad51 Afap1 Pced1b Chic1 Hes6
Prr3 Usp31 Sft2d2 Cyp4a32 Hells Lzts1 Gm11110 Eps8 Spring1 Ercc6l2 Senp1 Fam161b Zfyve16 Crlf3 Zic3 Mfge8 Slc1a5 Pop5 Dync1i2 Serbp1 Hjv Hsdl1 Elmo3 Abcf3 Scap
Arcn1 Slc37a2 Sgms1 Mrpl24 Tbx15 Nipa2 Pin4 Kif14 Ptgs1 Hilpda Kdelr3 Slc60a2b Zfp609 Chn1 Rrad Arsg Srgap3 Rin2 Ddx19a Tbc1d1 Cfhr1 Lysmd3 Ccdc85a Gns Rhou
Nnmt Patj Serpinb1a Letm1 Pelp1 Kbtbd7 Tmed9 Pacc1 Drc10 Plet1 Dgcr2 Cenpc1 Saa4 Mpnd Tbkbp1 Vps8 Spire2 Papolb Ppp1r14b Ets1 N4bp2l1 Scpep1 L3mbtl1 Map3k7 Rnf185
Nufip1 A430033K04Rik Ankrd52 Mapkbp1 Brd3 Orai2 Ampd3 Mtmr10 Cux2 Pard6b Stag1 Gpr153 Sqor Zfp523 Cdc73 Ilf2 Rasgef1a Apoa1 Irs1 Man2b2 Zfp64 Lhx6 Ssbp1 Gm10717 Sec62
Cd1d1 Adamts9 Slc25a53 Alyref Slc35a1 Card6 Dsc2 Vipr1 Pald1 H6pd E2f2 Pik3r6 Prkdc Rpl34 Thg1l Hif1a Tma16 Raet1e Arl4d Mad2l1 Zfp235 Stat5a Prkag2 Ywhae Susd3
Cldn14 Tex11 Cdc42se1 Clcn4 Rorc Tns2 Cimap3 Pdrg1 Grb2 Adgrl2 Cdc42ep1 Etfdh Nr2c1 Cdk18 Inmt Prcc Clec2d Cep70 Ptprf Arhgef2 Nono Emc8 Tstd2 Pycr2 Ppp2r5e
Iqsec2 Nxt2 Atpaf1 Ift70b Rbm19 Zfp1007 Cstad Tmem52 Cfap45 Osgin2 Synj2 Cttn Nefh Ostm1 Dstyk Ttll11 Noct Ssmem1 Srd5a1 Usp8 Dpep3 4930553M12Rik Tex19.1 Fcgrt G3bp2
Prpf38a Cdcp1 Spats1 Ptpdc1 Igfbp5 Epn1 Slc25a1 Sgtb Pdgfa Glrx2 Ydjc Cdkl2 Rgl2 Slc38a1 Ap1m1 Fbxo5 Itch Marf1 Itpkc Oxa1l Cog7 Aldh2 Armc10 Ccnt1 Pomt1
Traf5 Nfil3 Cyb5r4 Foxn4 Sfmbt2 Inpp4b Cbx8 Lsm4 Col1a1 Proser1 Ctxnd1 Dtx2 Atp9b Cct5 Vps4b Bbip1 Tmem181a Nectin2 Trnau1ap Smyd5 Hypk Saysd1 Faxc Lpar2 Psmb1
Ccdc85c Gm13275 Akirin2 Banp Dcaf13 Cux1 Pcm1 Gm3625 Lgals3bp Prickle1 Micu2 Slx1b Lactb Tfeb Kif15 Prpf3 Nup155 Ufd1 Pdhx Naa30 Gm11168 Bet1l Thpo Atad2b Reck
Mtarc1 Hspa12a Spag16 Necab2 Prepl Mrpl12 Sema3f Galnt11 Gan 2810021J22Rik Sem1 Psmd9 Ccnyl1 Vax2 Tcf4 Grem1 Nfkbib Mccc1 Smo Trmt112 Rnf113a1 Ascc3 Catspere2 Fam117b Ythdc1
Usp36 Prep P2rx6 Ikbke Nid1 Klhl36 Rpl13 Lrrc7 Satb2 Apbb3 Obi1 Tbca Ebag9 Nup62cl Ogfrl1 Glod4 Zfp27 Hmgcl Cmbl Laptm5 Zfp668 Xpr1 Asl Ppt2 Ccnd3
Rbm26 Pbx4 Ccdc192 Cd248 Mrpl41 Rfxap Map2k7 Pdcd5 Npr1 Lpcat2 Mtnd4 Aven Nxpe3 Vbp1 Tmem50b Cdc25c Npl Dnajb12 Adgrl4 Ergic1 Hars1 Fpgs Syngap1 Zkscan6 Ppdpf
Gtse1

Transcription factor: Nelfa (negative elongation factor complex member A, Whsc2)
